Organism: Homo sapiens
Source: miEAA, GO Annotations indirect mature

microRNAs (339):
hsa-miR-4510, hsa-miR-182-5p, hsa-miR-5193, hsa-let-7g-5p, hsa-miR-548ad-5p, hsa-miR-5692c, hsa-miR-7114-3p, hsa-miR-6726-5p, hsa-miR-766-3p, hsa-miR-671-5p, hsa-miR-4500, hsa-miR-98-5p, hsa-miR-4750-3p, hsa-miR-4717-5p, hsa-miR-30c-5p, hsa-miR-4667-3p, hsa-miR-935, hsa-miR-6784-3p, hsa-miR-4758-3p, hsa-miR-625-5p, hsa-miR-892b, hsa-miR-92b-3p, hsa-miR-23a-3p, hsa-let-7a-5p, hsa-miR-4323,
hsa-miR-6887-3p, hsa-miR-3184-5p, hsa-miR-6783-5p, hsa-miR-374b-5p, hsa-miR-30c-2-3p, hsa-miR-6760-3p, hsa-miR-148b-5p, hsa-miR-6856-5p, hsa-miR-5581-3p, hsa-miR-4278, hsa-miR-3689b-3p, hsa-miR-5685, hsa-miR-548ar-5p, hsa-miR-7152-5p, hsa-miR-887-5p, hsa-miR-320a-3p, hsa-miR-5089-5p, hsa-miR-5571-5p, hsa-miR-4441, hsa-miR-3622b-3p, hsa-miR-1297, hsa-miR-6754-5p, hsa-miR-3689c, hsa-miR-6802-3p, hsa-miR-298,
hsa-miR-4653-5p, hsa-miR-6874-3p, hsa-miR-1233-3p, hsa-miR-1538, hsa-miR-4658, hsa-miR-3190-3p, hsa-miR-6737-5p, hsa-miR-6127, hsa-miR-6779-3p, hsa-let-7c-5p, hsa-miR-125b-2-3p, hsa-miR-296-5p, hsa-miR-3650, hsa-let-7b-5p, hsa-miR-920, hsa-miR-1238-5p, hsa-miR-4286, hsa-miR-588, hsa-miR-4463, hsa-miR-142-5p, hsa-miR-4756-5p, hsa-miR-26a-5p, hsa-miR-548i, hsa-miR-4691-5p, hsa-miR-660-3p,
hsa-miR-331-3p, hsa-miR-3125, hsa-miR-7106-5p, hsa-miR-1180-5p, hsa-miR-324-5p, hsa-miR-6847-5p, hsa-miR-4753-5p, hsa-miR-3681-3p, hsa-miR-3189-5p, hsa-miR-7112-5p, hsa-miR-548ab, hsa-miR-6832-5p, hsa-miR-4659a-5p, hsa-miR-6133, hsa-miR-500a-5p, hsa-miR-548av-5p, hsa-miR-454-3p, hsa-miR-6846-5p, hsa-miR-520a-5p, hsa-miR-6799-3p, hsa-miR-296-3p, hsa-miR-6780a-5p, hsa-miR-6747-3p, hsa-miR-3919, hsa-miR-186-5p,
hsa-miR-6758-5p, hsa-miR-3681-5p, hsa-miR-10a-5p, hsa-miR-128-3p, hsa-miR-1912-3p, hsa-miR-559, hsa-miR-18a-3p, hsa-miR-203a-5p, hsa-miR-4728-5p, hsa-miR-6883-5p, hsa-miR-6872-3p, hsa-miR-4736, hsa-miR-421, hsa-miR-141-5p, hsa-miR-3927-3p, hsa-miR-6749-3p, hsa-miR-4763-3p, hsa-miR-4528, hsa-miR-4708-3p, hsa-miR-137-3p, hsa-miR-3622a-3p, hsa-miR-185-5p, hsa-miR-615-3p, hsa-miR-27b-3p, hsa-miR-1208,
hsa-miR-335-5p, hsa-miR-4733-3p, hsa-miR-6849-5p, hsa-miR-146a-3p, hsa-miR-6809-5p, hsa-miR-423-5p, hsa-miR-205-5p, hsa-miR-548au-5p, hsa-miR-548o-5p, hsa-miR-6871-5p, hsa-miR-2355-5p, hsa-miR-2115-5p, hsa-miR-423-3p, hsa-miR-149-5p, hsa-miR-4303, hsa-miR-525-5p, hsa-miR-6848-5p, hsa-miR-1226-3p, hsa-miR-124-3p, hsa-miR-6831-5p, hsa-miR-6129, hsa-miR-513b-5p, hsa-miR-218-5p, hsa-miR-21-3p, hsa-miR-30b-3p,
hsa-miR-6805-5p, hsa-miR-32-5p, hsa-miR-15a-5p, hsa-miR-6792-3p, hsa-miR-4741, hsa-miR-4257, hsa-miR-3916, hsa-miR-142-3p, hsa-let-7i-5p, hsa-miR-1301-3p, hsa-miR-4300, hsa-miR-130b-3p, hsa-miR-149-3p, hsa-miR-4270, hsa-miR-7974, hsa-miR-6090, hsa-miR-27a-3p, hsa-miR-548j-5p, hsa-miR-6077, hsa-miR-125b-5p, hsa-miR-6859-5p, hsa-miR-486-3p, hsa-miR-3147, hsa-miR-765, hsa-miR-3121-3p,
hsa-miR-148b-3p, hsa-miR-96-5p, hsa-miR-3123, hsa-miR-605-5p, hsa-miR-5692b, hsa-miR-6855-5p, hsa-miR-1273h-5p, hsa-miR-6130, hsa-miR-7978, hsa-miR-3943, hsa-miR-6824-5p, hsa-miR-877-3p, hsa-miR-4481, hsa-miR-652-3p, hsa-miR-30c-1-3p, hsa-miR-3659, hsa-miR-6165, hsa-miR-4659b-5p, hsa-miR-4469, hsa-miR-548bb-5p, hsa-miR-513b-3p, hsa-miR-645, hsa-miR-4675, hsa-miR-301b-5p, hsa-let-7d-5p,
hsa-miR-6511a-3p, hsa-miR-7108-5p, hsa-miR-5581-5p, hsa-miR-548a-5p, hsa-miR-548ae-5p, hsa-miR-1236-3p, hsa-miR-301a-5p, hsa-miR-3667-3p, hsa-miR-3148, hsa-miR-939-5p, hsa-miR-221-3p, hsa-miR-1184, hsa-miR-3922-5p, hsa-miR-4458, hsa-miR-15b-5p, hsa-miR-7-5p, hsa-miR-1976, hsa-miR-6873-5p, hsa-miR-92a-1-5p, hsa-miR-3611, hsa-miR-4318, hsa-miR-548b-5p, hsa-miR-6721-5p, hsa-miR-4668-3p, hsa-miR-1321,
hsa-miR-4690-3p, hsa-miR-8054, hsa-miR-6862-3p, hsa-miR-1207-5p, hsa-miR-222-3p, hsa-miR-4682, hsa-miR-4722-3p, hsa-miR-3170, hsa-miR-6819-5p, hsa-miR-548ap-5p, hsa-miR-1224-3p, hsa-miR-654-3p, hsa-miR-548ak, hsa-miR-548y, hsa-miR-6779-5p, hsa-miR-6732-5p, hsa-miR-4709-3p, hsa-let-7f-5p, hsa-miR-6865-5p, hsa-miR-496, hsa-miR-196b-5p, hsa-miR-764, hsa-miR-450b-3p, hsa-miR-548as-5p, hsa-miR-1343-5p,
hsa-miR-6812-5p, hsa-miR-216a-3p, hsa-miR-17-3p, hsa-miR-4722-5p, hsa-miR-6743-5p, hsa-miR-3173-5p, hsa-miR-23b-3p, hsa-miR-3191-5p, hsa-miR-5572, hsa-miR-185-3p, hsa-miR-7150, hsa-miR-93-3p, hsa-miR-125a-3p, hsa-miR-6785-5p, hsa-miR-4694-3p, hsa-miR-324-3p, hsa-miR-548am-5p, hsa-miR-6815-5p, hsa-miR-548w, hsa-miR-378a-5p, hsa-let-7e-5p, hsa-miR-6827-5p, hsa-miR-1-3p, hsa-miR-744-5p, hsa-miR-4425,
hsa-miR-3689a-3p, hsa-miR-6790-5p, hsa-miR-548c-5p, hsa-miR-664a-5p, hsa-miR-4758-5p, hsa-miR-6081, hsa-miR-4451, hsa-miR-501-5p, hsa-miR-548l, hsa-miR-4745-5p, hsa-miR-5591-5p, hsa-miR-548d-5p, hsa-miR-758-3p, hsa-miR-4701-5p, hsa-miR-548ay-5p, hsa-miR-8063, hsa-miR-193b-3p, hsa-miR-3921, hsa-miR-369-3p, hsa-miR-4688, hsa-miR-548k, hsa-miR-6513-5p, hsa-miR-6511b-3p, hsa-miR-6789-5p, hsa-miR-4766-5p,
hsa-miR-4749-3p, hsa-miR-4297, hsa-miR-5699-5p, hsa-miR-4739, hsa-miR-484, hsa-miR-1304-3p, hsa-miR-4457, hsa-miR-339-5p, hsa-miR-22-3p, hsa-miR-548aq-5p, hsa-miR-374a-5p, hsa-miR-195-5p, hsa-miR-5590-3p, hsa-miR-6740-3p, hsa-miR-4745-3p, hsa-miR-92a-3p, hsa-miR-6728-5p, hsa-miR-769-5p, hsa-miR-663b, hsa-miR-193a-3p, hsa-miR-6769a-3p, hsa-miR-4794, hsa-miR-1295b-5p, hsa-miR-6788-5p, hsa-miR-5695,
hsa-miR-486-5p, hsa-miR-3934-5p, hsa-miR-6727-3p, hsa-miR-4779, hsa-miR-4641, hsa-miR-6835-5p, hsa-miR-196a-5p, hsa-miR-769-3p, hsa-miR-1470, hsa-miR-877-5p, hsa-miR-548h-5p, hsa-miR-138-5p, hsa-miR-342-3p, hsa-miR-16-5p

microRNA set: nuclear retinoic acid receptor binding (GO:0042974)
